Organism: Bos taurus
Source: Gene Ontology annotations
Aspect: cellular component
Evidence codes: IBA biological aspect of ancestor; IEA electronic annotation; ISS sequence or structural similarity

Genes annotated directly (1):
- FLCN (folliculin): part of, ISS; IBA; IEA

Genes annotated directly: part of, IEA (5):
FNIP1, FNIP2, LAMTOR2, LAMTOR4, SLC38A9

GO term: FNIP-folliculin RagC/D GAP
A heterodimeric complex that functions as a GTPase-Activating Protein (GAP) Complex for members of the Rag family of GTPases. In the budding yeast, this complex contains Lst4 and Lst7, while the orthologous mammalian complex contains follicular (FLCN) and either follicular interacting protein 1 (FNIP1) or FNIP2.
Identifier: GO:1990877
Synonyms: BFC complex; FLCN-FNIP1 complex; FLCN-FNIP2 complex; FNIP-Folliculin RagC/D GAP complex; Lst4-Lst7 complex
Parent terms: is a GTPase activator complex
